Organism: Mus musculus
Source: CellMarker 2.0
Tissue: Heart
Condition: normal

Marker genes (1):
- Ephb2 (Eph receptor B2): experiment (PMID 31471188)

Cell type: Arterial endothelial cell, Heart
Cell Ontology: CL:1000413
Papers: CoBATCH for High-Throughput Single-Cell Epigenomic Profiling. Molecular cell 2019 (PMID 31471188)
